# extracellular ferritin complex

Organism: Homo sapiens
Source: Harmonizome dataset COMPARTMENTS Text-mining Protein Localization Evidence Scores
Set type: cellular component
Association: protein-cellular component associations from automated text-mining of biomedical literature
Measurement: association by text-mining

A ferritin complex located in the extracellular region. Extracellular ferritin complexes contain L (light) chains but few or no H (heavy) chains. (Gene Ontology, GO_0070289)

Genes (92):
FTL FTH1 TF HFE TFRC HAMP CRP EPO TFR2 SLC40A1 CYGB HJV CP ALB HP PTH HPR GOT1 GOT2 GGT1 HBE1 IL6 BTBD9 HEPH INS
ARL6IP5 CYBRD1 GGT2P GDF15 AFP MYCN ALPG ALPL ALPP B2M CROCC TTR IGLV5-48 SEC23B LTF HBA2 DLL1 HBA1 SLC11A2 GPX5 GPX4 GPX1 CASR SOD2 TRH
ALAS2 CHIT1 IL2RA TNF CYP4V2 TMPRSS6 CD79A FGF23 OR4F29 HPX CD4 HBB HLA-C UROD F2 VPS13D HRC ACE OR6B2 IL18 IFNA2 ACO1 SORBS3 FECH IGF1
PER1 PRRC2A KLHL17 EPGN EGF NAAA TKT COG2 LEP MPIG6B IGLV3-10 IL1RN CDAN1 HLA-A RARS1 SCN2A RET
